Organism: Homo sapiens
Source: GenCC gene-disease validity submissions

Genes (1):
- NARS1 (asparaginyl-tRNA synthetase 1): moderate (autosomal dominant, Ambry Genetics); moderate (autosomal dominant, ClinGen) PMID:32303649 PMID:32738225; strong (autosomal dominant, Labcorp Genetics (formerly Invitae)) PMID:32738225 PMID:32788587; strong (autosomal dominant, PanelApp Australia) PMID:32738225

Disease: neurodevelopmental disorder with microcephaly, impaired language, epilepsy, and gait abnormalities
Identifier: MONDO:0030837
